Organism: Homo sapiens
Source: miEAA, GO Annotations indirect mature

microRNAs (69):
hsa-miR-641, hsa-miR-4463, hsa-miR-132-3p, hsa-miR-363-3p, hsa-miR-2682-3p, hsa-miR-519b-3p, hsa-miR-302e, hsa-miR-92a-3p, hsa-miR-520b-3p, hsa-miR-367-3p, hsa-miR-3617-5p, hsa-miR-302c-3p, hsa-miR-302a-3p, hsa-miR-520d-3p, hsa-miR-487a-3p, hsa-miR-23c, hsa-miR-217-5p, hsa-miR-455-3p, hsa-miR-32-5p, hsa-miR-222-3p, hsa-miR-4719, hsa-miR-380-3p, hsa-miR-154-3p, hsa-miR-26a-5p, hsa-miR-8064,
hsa-miR-562, hsa-miR-7112-3p, hsa-miR-27b-3p, hsa-miR-7-5p, hsa-miR-519a-3p, hsa-miR-298, hsa-miR-373-3p, hsa-miR-520a-3p, hsa-miR-130a-5p, hsa-miR-7157-5p, hsa-miR-6077, hsa-miR-30d-5p, hsa-miR-4760-3p, hsa-miR-513a-5p, hsa-miR-4499, hsa-miR-92b-3p, hsa-miR-5697, hsa-miR-23a-3p, hsa-miR-519c-3p, hsa-miR-6807-3p, hsa-miR-6781-3p, hsa-miR-151a-3p, hsa-miR-335-5p, hsa-miR-510-3p, hsa-miR-4711-5p,
hsa-miR-34a-5p, hsa-miR-4310, hsa-miR-4282, hsa-miR-3688-3p, hsa-miR-25-3p, hsa-miR-27a-3p, hsa-miR-520e-3p, hsa-miR-372-3p, hsa-miR-302d-3p, hsa-miR-23b-3p, hsa-miR-3148, hsa-miR-520c-3p, hsa-miR-4465, hsa-miR-411-5p, hsa-miR-26b-5p, hsa-miR-1297, hsa-miR-9-5p, hsa-miR-6124, hsa-miR-302b-3p

microRNA set: hippocampal mossy fiber (GO:0097457)
